Organism: Xenopus laevis
Source: Gene Ontology annotations
Aspect: molecular function
Evidence codes: IEA electronic annotation

Genes annotated directly: enables, IEA (5):
- cbr1.L
- cbr1.3.L
- dhrs4.L (dehydrogenase/reductase (SDR family) member 4 L homeolog)
- cbr1.S
- cbr1.2.S

GO term: carbonyl reductase (NADPH) activity
Catalysis of the reaction: a secondary alcohol + NADP+ = a ketone + H+ + NADPH.
Identifier: GO:0004090
Parent terms: is a alcohol dehydrogenase (NADP+) activity
